Transcription factor: SOX17 (SRY-box transcription factor 17)
Species: Homo sapiens
Database: ChEA3 tissue library, heart
Content: genes co-expressed with the factor in samples of this tissue

Co-expressed genes (300):
SS18L2, RPS26, SNRPG, POMP, RPA3, LDLRAD2, SNRPB2, CNIH4, PDGFA, TRMT112, NR2C2AP, RP11-468E2.2, ATP12A, PFDN4, TOMM7, SEM1, RAD9A, CTD-2192J16.22, C1orf56, CMTM7, RBIS, TOMM22, APEX2, CCDC152, TXNDC17,
RPL3P4, CCN6, RPL34, GPR83, C1D, RPL17-C18orf32, RPS27A, SNRPF, IL18BP, PTRHD1, METTL5, RPS28, CTD-2510F5.6, TBCA, ISY1, BRF2, SREK1IP1, ANKRD55, RP11-435I10.4, RNASEK-C17orf49, P2RY11, RPS14, RPLP1, ANAPC11, GATC,
BOLA2, RPL36AL, B3GNT4, CENATAC, NODAL, CNTD1, ABT1, LCMT2, SPTSSA, RPS2P7, EME1, IER3IP1, GCC1, UBA52, COMMD6, SELENOH, ATP6V1C2, SNX22, RSPH9, OTX2, GTF2IRD1P1, RPS2P55, CENPW, IGFLR1, PIN4,
EGFL8, MMACHC, FSCN3, RPS19, SNRPD1, PRICKLE4, LENG9, RPL35A, CAPN12, MRPL52, DEGS2, PET100, CTBP2, TFPI2, MCUB, LSM8, DDTL, CLDN22, CATSPERH, SYCE1L, S100Z, ENY2, CCDC59, AMZ2P1, RPL38,
SNRNP27, RPL31, RP11-758I14.3, DIMT1, P2RX5-TAX1BP3, LSM6, PRAC1, KMO, POLR3H, B3GAT2, CIMIP2A, HOXA13, BEX5, NACA4P, CLDN10, MTATP8P1, POU5F1B, TTC22, RPL10AP6, ERN2, MIF4GD, RPS23, CCDC74BP1, TMA7, SYF2,
SH2D7, RPL36A, RP11-290O12.1, EIF2S2P3, PSMA7, TIMM29, AP4M1, RPL23AP57, SMNDC1, CAMLG, AC009245.3, HPGD, PABPC3, FOXP3, EIF5AL1, DMRT1, LYRM4, RPS29, TMA16, EMX1, SERP1, GPR87, TFAP2A, FRG1, GPR37L1,
NSA2, ORMDL2, S100A14, SLC19A1, CST4, NSUN5P2, FOXQ1, MRPL11, CLEC1B, PLD4, SPAG8, RPL37A, CHMP5, PITX1, CXCL14, RSPO2, CTC-479C5.12, RP11-341N2.5, HINT1, RP11-38O23.4, AP000568.2, CALML4, SUMO2, SETD6, DOC2A,
RP4-583P15.15, APOC1P1, RPS21, RP11-356M20.2, PHYKPL, DNLZ, TFB1M, DLX5, GGACT, NOL7, RTRAF, HPCA, RPL23AP61, ARL3, RPL37, RP11-350G24.2, NR1I3, CETN3, RPL31P11, RPS27L, NUDT17, DUSP4, NKAIN4, RPL41, HMGN1P38,
STK24, CCNI2, NEUROD1, POLR2F, VCF2, ZBED2, EMC8, MRPL51, ZCCHC9, RAB11A, VPS72, TBPL1, RPL23AP31, SDR16C5, PAX6, RNF7, MRPS21, RNF39, CRIPT, RP11-312J18.5, TNIP3, RPS3, HMGB1P5, TMEM223, TMEM79,
NSUN5, GS1-309P15.4, OCIAD2, RP11-561B11.2, SYCP3, TVP23A, RIPK2, RP1-296G17.3, POLR2E, HS3ST1, PAQR4, KLLN, ZNF706, CHCHD1, NDUFC2, UQCC6, CABP7, SPDYA, ARL4D, GS1-393G12.13, PROSER2, RP11-529J17.3, RPL27A, DMRTA2, RP1-292B18.1,
MED15P9, RP5-928E24.4, GPANK1, KCNK12, CELF4, GATA3, TCP1, LSM3, AL928654.7, CWC27, XCL1, KCMF1, CTB-96E2.2, RBX1, NGDN, SPATS2L, TMEM92, NCR1, TAF12, ZNF736P9Y, ZCCHC10, RPUSD2, PDZD7, TRAPPC5, SERF1A,
DEFA6, ZNF428, COX7A2L, CAAP1, ANAPC10, EPSTI1, DAQB-143M3.10, RPSAP48, SMAGP, BHLHE22, RPL12P13, TREH, PPP3CA, SRP14, PCDH11Y, C19orf33, LRRC75A, OXGR1, MZT1, NEUROD2, EIF2S2, JTB, CMC1, EXOSC3, ANO7
